Selenium poisoning
Homo sapiens, Enrichr library Rare Diseases AutoRIF ARCHS4 Predictions

Set type: genes associated with a disease
Resource: https://amp.pharm.mssm.edu/geneshot/

Genes (200):
ABCD1, ABHD12, ACADVL, ACP2, ACP5, ADRM1, AKT1S1, ALDH4A1, AMDHD2, AMPD3, ANPEP, ANXA11, AP1B1, AP5Z1, APH1A, APOC1, APOC4-APOC2, APOE, ARHGEF10L, ASL, BCAP31, BCL3, C1QA, C1QC, C2,
CAPG, CAPNS1, CCR5, CCRL2, CD14, CD163, CD63, CD68, CD81, CEBPB, CERS2, CFB, CHMP4B, CLCN7, CLPTM1, CORO1B, CREG1, CST3, CTSA, CTSB, CTSD, CTSH, CTSL, CTSZ, CXCL16,
CXCL3, CYP27A1, DPP7, DRAM1, EHD1, EMILIN2, ENG, EPHX1, ESRRA, FAM20C, FBXW5, FCGRT, FLII, FLVCR2, FOLR2, FTH1, FTL, FURIN, GAA, GAK, GBA1, GJB1, GLYCTK, GM2A, GNB2,
GPR84, GPX1, GPX4, GRAMD1A, GRINA, GRN, GSTO1, HEXB, HM13, HS1BP3, ICAM1, IER3, IFI30, IFNGR2, IL1RN, INF2, INSIG1, IRAK2, KIAA2013, LAMP1, LGMN, LILRB4, LILRB5, LMAN2, MAN2B1,
MAP2K3, MAPKAPK2, METRNL, MGAT1, MGAT4B, MMP19, MMP9, MSC, MVP, NAGLU, NAPA, NECTIN2, NFKB2, NINJ1, NPC2, NR1H3, NUCB1, OAF, OGFR, OSGIN1, P4HB, PC, PCK2, PEPD, PFKFB3,
PIM3, PLAUR, PLD3, PLEKHM2, PLEKHO2, PNPLA6, POR, PPARD, PPIF, PSAP, PXDC1, RAB1B, RAB20, RAB35, RAB5C, RAB7B, RELB, RHOC, RNASE1, RNF19B, RNH1, RP11-295K3.1, RXRA, S100A11, SBNO2,
SDF4, SDS, SEPHS2, SIGLEC1, SIRPA, SLC15A3, SLC2A6, SLC38A10, SLC4A2, SLC66A2, SLCO2B1, SNX9, SPHK1, SPR, SPSB1, SQOR, SQSTM1, SRC, SRXN1, STAB1, STEAP3, SURF4, TFE3, TICAM1, TMBIM1,
TMED9, TMEM127, TMEM176A, TMEM51, TNFAIP2, TNFRSF1A, TNIP1, TNS3, TOM1, TPCN1, TPP1, TPRA1, TRIP10, TSPAN4, TSPO, TST, TYMP, UNC93B1, USF2, VAC14, VSIG4, WDR81, XXBAC-BPG116M5.17, ZC3H12A, ZDHHC5
